Organism: Caenorhabditis elegans
Source: WormEnrichr library Coexpression Predicted GO Biological Process 2018
Set type: genes predicted for the term from their co-expression with genes already linked to it

Genes (169):
unc-10, fkh-9, gpa-7, tom-1, ceh-18, eff-1, ptb-1, syd-1, gsa-1, mec-2, unc-36, dyc-1, rcan-1, ins-1, tax-6, nhx-5, zak-1, set-30, tni-1, gbb-1, ace-1, unc-103, cca-1, ckr-2, madd-4,
Y67D8C.9, tag-343, camt-1, trp-1, fos-1, efn-2, kin-1, egl-30, ncx-4, lev-1, twk-18, gar-3, twk-43, unc-73, vab-9, abts-3, pdfr-1, rfip-1, rpl-11.2, unc-104, acy-1, snt-1, vab-3, gldi-7, cdk-14,
tmc-1, klu-1, unc-9, let-756, dep-1, rei-2, unc-7, clip-1, egl-15, ras-1, sem-4, fbxl-1, gpa-17, uig-1, sad-1, kcc-2, ist-1, ckk-1, glc-4, F21D12.3, unc-80, exc-5, unc-41, ccb-1, lin-2,
flp-16, unc-17, mec-1, cpna-5, snf-11, lgc-39, acy-3, apl-1, jnk-1, F43B10.1, slo-1, kin-2, gar-2, unc-14, dop-5, nac-3, che-12, feh-1, dsh-1, mlk-1, mab-31, gpcp-1, mca-2, eat-16, nlg-1,
svh-5, pde-4, tnt-4, saeg-1, tni-4, pat-12, unc-83, elt-3, frm-3, marc-5, sol-1, unc-82, iff-2, hlh-30, twk-13, glr-5, lin-18, egl-19, atgp-1, lgc-50, egl-44, tbc-16, ZC190.4, dlk-1, jph-1,
exc-7, plc-1, ipp-5, aat-5, rga-6, kin-29, mef-2, pde-1, unc-96, unc-49, Y42A5A.1, cal-5, unc-64, unc-13, hlh-11, tag-180, rtkn-1, kgb-1, ric-3, asd-2, avr-14, rbf-1, egl-8, aex-3, twk-8,
his-71, soc-2, F10E7.9, unc-47, tpa-1, kin-36, tnc-2, hif-1, rgs-1, flp-18, dat-1, sng-1, svh-2, snt-4, nhr-31, unc-43, ptl-1, dop-3, bug-1

Set: BMP signaling pathway (GO:0030509)
